Organism: Homo sapiens
Source: GenCC gene-disease validity submissions

Genes (1):
- KNG1 (kininogen 1): definitive (autosomal recessive, ClinGen) PMID:7901207 PMID:10071463; strong (autosomal recessive, Labcorp Genetics (formerly Invitae)) PMID:7901207 PMID:10071463; supportive (autosomal recessive, Orphanet) PMID:17522339

Disease: congenital high-molecular-weight kininogen deficiency
Identifier: MONDO:0009234
